Organism: Drosophila melanogaster
Source: FlyEnrichr library GO Biological Process GeneRIF
Set type: genes linked to the term through PubMed papers that mention both

Genes (12):
mys, stac, Usp8, dsb, 192347, Mitf, ptc, mts, wash, Lrrk, et, sky

Gene set: lysosomal transport (GO:0007041)
